# regulation of microtubule-based process

Organism: Sus scrofa
Source: Gene Ontology annotations
Aspect: biological process
Evidence codes: IBA biological aspect of ancestor; IEA electronic annotation

Any process that modulates the frequency, rate or extent of any cellular process that depends upon or alters the microtubule cytoskeleton.

Genes annotated directly (2):
- KLHL42 (kelch like family member 42): involved in, IBA; IEA
- MACF1 (microtubule actin crosslinking factor 1): involved in, IBA; IEA

Genes annotated directly: involved in, IEA (5):
- APC (APC regulator of WNT signaling pathway)
- DIAPH1 (diaphanous related formin 1)
- ERBB2 (erb-b2 receptor tyrosine kinase 2)
- HDAC6 (histone deacetylase 6)
- MAP10 (microtubule associated protein 10)

Further genes annotated to more specific terms (170):
CKAP5, MAP6D1, IQCF1, CHMP2B, MAPRE2, HSPA1A, CLASP1, CDK2AP2, TPPP, STMN3, EFNA5, XRCC3, MAPRE1, CDK5R1, TPX2, MAP4, SASS6, SKA1, KATNB1, DCTN1, MAP1S, FES, CCNF, CFAP20, NPM1,
MAPRE3, DNAAF1, NUP62, CFAP69, KIF21A, BICD2, CHMP4A, CAMSAP2, CEP97, A0A287AZ32, CLIP3, SPAG5, CFAP298, TACR1, CEP295, CHMP1A, CKAP2, STMN2, TTLL6, NME7, POC1B, ANKRD53, GIT1, CHMP5, SLAIN2,
HAP1, ARHGEF2, GBA2, ADAM7, SKA3, GRK2, LOC102165761, CEP120, BMERB1, GEN1, C14H10orf90, NAT10, MAPK15, DYNLT2B, SPICE1, MAP2, MARK4, CCR6, APC2, RCC1, PRKAA2, BBS1, FNTB, GPSM2, CEP70,
SKA2, FSD1, PAFAH1B1, DRC2, PPP1R35, GAS2L1, TBCD, DYNC1H1, STK11, TAOK1, CEP131, TPPP2, ROCK2, CPAP, ALMS1, MAP1B, RNF4, MAP1A, MAPT, STIL, BICD1, DEFB4A, RPGR, CHMP6, PRKAA1,
DRG1, MKKS, FBXW5, SENP6, DRC1, PRDM14, BORA, EML2, MARK2, CIB1, CEP76, CFAP206, RHOA, LAMP1, CHMP2A, MAP9, VPS4B, TTC21B, ATAT1, SLAIN1, SAXO6, STMN4, TACR3, STMND1, CHORDC1,
SNCA, CCSAP, TPR, BORCS5, GAS2L2, PLK1, LOC110258506, CENATAC, KIF9, CCDC15, INPP5J, CCDC40, TRIM58, CDK5RAP2, WDR62, PKHD1, MECP2, RAE1, IFT54, EPPIN, CLASP2, NUMA1, HSPA1B, KAT2B, FNTA,
SPAST, MID1, ABL1, TACR2, TUBB4A, CLIP1, RUFY4, CYLD, HDGFL3, CFAP43, KAT2A, STMN1, ATF5, RNASE10, RBM14, AKAP9, MAP6, GSK3A, CATSPER1, ATXN7

Identifier: GO:0032886
Parent terms: is a regulation of cellular process
Regulates: regulates microtubule-based process
Child terms with annotated genes: regulation of spindle elongation (1); regulation of centrosome cycle (37); regulation of microtubule-based movement (42); regulation of microtubule cytoskeleton organization (104)
